cell dedifferentiation
Danio rerio, Gene Ontology annotations

The process in which a specialized cell loses the structural or functional features that characterize it in the mature organism, or some other relatively stable phase of the organism's life history. Under certain conditions, these cells can revert back to the features of the stem cells that were their ancestors.

Identifier: GO:0043697
Parent terms: is a dedifferentiation; is a cellular developmental process
Aspect: biological process
Evidence codes: IEA electronic annotation; IGI genetic interaction; IMP mutant phenotype

Genes annotated directly (4):
- ascl1a (achaete-scute family bHLH transcription factor 1a): acts upstream of or within, IGI with insm1a, dkk1b PMID:23000964
- klf1 (KLF transcription factor 1): involved in, IMP (occurs in cardiac muscle cell; part of animal organ regeneration) PMID:33833125
- insm1a (INSM transcriptional repressor 1a): acts upstream of or within, IGI with ascl1a, dkk1b PMID:23000964; IMP PMID:23000964
- cdk6 (cyclin dependent kinase 6): involved in, IEA
